# resistance to chemicals: decreased (ATP)

Organism: Saccharomyces cerevisiae S288C
Source: Saccharomyces Genome Database phenotype annotations

Genes whose perturbation gives this phenotype (1):
- HOG1 (mitogen-activated protein kinase HOG1): null, classical genetics, increased sensitivity to excess ATP during hyperosmotic stress PMID:27421986

Parent terms: is a resistance to chemicals: decreased
